Organism: Homo sapiens
Source: ChEA3 tissue library, adipose
Content: genes co-expressed with the factor in samples of this tissue

Co-expressed genes (300):
ARSJ, NIBAN2, RIN1, ITGA5, IFNWP19, FMN2, PLIN3, PRKCA, HS3ST3A1, TPBG, NCS1, FLNC, CKAP4, FN1, TSPAN5, STX1A, RPSAP52, IKBIP, ADAMTSL1, WNT5B, GNPNAT1, UCK2, TLCD3A, FJX1, VASN,
LRRC59, CALU, FSCN1, IFNE, RAI14, C12orf75, KCTD17, NT5E, DDAH1, ZFP69B, ANKRD34A, TMEM171, NAB2, NUDT11, WDR1, UGDH, SEC24D, APCDD1L, RAB34, CBARP, GPSM1, ERCC2, PFKP, LTBP1, SSR3,
TNFRSF12A, SLC7A1, FKBP10, SLC1A1, RGS7, CCIN, FAM180A, TRNP1, IGF2BP2, VEPH1, HMGA1, RAB3B, TUBB3, SEC61A1, ULBP2, MEAK7, BAG2, LOXL1, STEAP1B, ELOVL4, KIF18A, RAB11FIP5, DEPDC7, NLRP10, AHRR,
SEPTIN9, NAGS, GPRIN1, P3H3, MCFD2, MTCL1, PLXNA1, TRAM2, CPNE7, CHPF2, SCRN1, MTHFD1L, TMEM200A, GPX8, LRRC42, PCDHGA11, AXL, KIF3C, MSANTD3, FOXC2, CALR, PDLIM4, MYDGF, HIF1A, CDCA4,
TPM4, SLC35E4, ACTL10, ADAM9, TMEM263, P4HA1, SEC14L2, S100A3, ALDH18A1, SPDL1, CIP2A, VARS1, COPG1, SACK1G, LMNB2, LRRC8E, KIAA1549L, SLC35F2, SLC35B2, EMP3, NACC1, AFAP1, ATP8B2, KLF16, EPRS1,
COL6A1, SYNJ2, RAD51, KCNQ5, PLEKHN1, VEGFC, UBE2S, TOMM34, CANT1, P4HA2, TUSC3, GALNT5, COL6A2, NEIL3, HMGA2, S100A16, TWSG1, EVA1A, FGF5, ACTG1, CLDN11, GARS1, SLC9A7, FOSL1, POPDC3,
BEND6, RAN, CLIC4, CEND1, NAT14, FANCB, SEMA7A, OSBPL3, ZNF668, CEP170, POGLUT2, MINAR1, LOX, LMAN1, GAPDH, ULBP3, CLEC11A, PYCR1, SCN8A, LMO7, SAMD15, YIPF5, TMED3, KCNK2, CHEK1,
RCN3, HK1, SLC16A3, TMEM158, DCBLD2, PDIA5, MFAP2, BAX, CLIP2, SHMT2, THSD4, GPR176, BCAT1, PLOD1, SAP30, RELL2, P4HB, ARMCX2, CTPS1, TPM2, ERGIC1, GPR39, PRRX2, COL13A1, CCNE1,
KTI12, COL6A3, MICAL2, OSTC, LRRC73, CARM1, STT3A, RPL22L1, HHIPL1, BASP1, MYOF, PLEK2, RALGPS2, CDC25A, CPLANE2, PRMT6, KDELR3, EXT1, KDELR2, FZD1, RAB23, IGF2BP3, COPB2, GLI2, EMILIN1,
SCUBE3, JPT1, OXCT2P1, CERCAM, FIBCD1, CNTNAP1, PCDHGA12, CCDC74B, MTHFD2, NCDN, TRPV4, C8orf88, FRMD6, DOK4, PRR16, PARPBP, NIPAL3, TUBA1C, PAMR1, P3H1, FAM114A1, SSX2IP, GGN, ADAMTS6, NT5DC2,
ZNF497, WDHD1, CCDC74A, FAM216A, ARHGAP11A, FKBP14, CDCA2, P3H4, MAD2L1, QSOX1, DDOST, DUX4L26, B3GNT9, RGMB, NPM3, RAET1K, CKS2, SERPINH1, EMC1, LOXL3, PCDHGC5, SLC9D1, IPO7, ATP8B1, NCAPG,
FOXD1, HS3ST3B1, CDR2L, MAP4K4, CA12, SRPK1, WDR54, PFKM, GNB4, RPL29P19, PANX1, WNT5A, HAGHL, COL1A2, SH3BP4, FAM3C2P, COLGALT1, PDIA6, TEDC2, HOMER3, UBE2Z, KNL1, PCDHGB4, TXLNA, SIPA1L3

Transcription factor: FOXL1 (forkhead box L1)
